# ccng2

Organism: Homo sapiens
Source: Harmonizome dataset GeneRIF Biological Term Annotations
Set type: biological term
Association: gene-biological term associations from literature-supported statements describing functions of genes
Measurement: association by literature curation

cyclin G2. The eukaryotic cell cycle is governed by cyclin-dependent protein kinases (CDKs) whose activities are regulated by cyclins and CDK inhibitors. The 8 species of cyclins reported in mammals, cyclins A through H, share a conserved amino acid sequence of about 90 residues called the cyclin box. The amino acid sequence of cyclin G is well conserved among mammals. The nucleotide sequence of cyclin G1 and cyclin G2 are 53% identical. Unlike cyclin G1, cyclin G2 contains a C-terminal PEST protein destabilization motif, suggesting that cyclin G2 expression is tightly regulated through the cell cycle. [provided by RefSeq, Jul 2008] (NCBI Entrez Gene Database, 901)

Genes (2):
- CCNG2 (cyclin G2)
- MIR1246 (microRNA 1246)
